Organism: Schizosaccharomyces pombe
Source: PomBase single-locus phenotype annotations

Genes whose perturbation gives this phenotype (1):
- sam1 (S-adenosylmethionine synthetase): sam1-1 (amino_acid_mutation, Not assayed or wild type, Substance quantification) PMID:30240645; sam1-3 (amino_acid_mutation, Not assayed or wild type, Substance quantification) PMID:30240645

Phenotype: decreased cellular UDP level
A cell phenotype observed in the vegetative growth phase of the life cycle in which the amount of UDP measured in the cell is lower than normal.
Identifier: FYPO:0006703
Synonyms: decreased cellular UDP level during vegetative growth; reduced cellular UDP level
Parent terms: is a decreased level of substance in cell during vegetative growth
